Disease: dilated cardiomyopathy 1D
Species: Homo sapiens
Database: Rat Genome Database disease ontology annotations
Description: A dilated cardiomyopathy that has material basis in mutation in the TNNT2 gene on chromosome 1q32.
Identifier: DOID:0110426
Synonyms: CMD1D
Parent terms: is a autosomal dominant disease; is a dilated cardiomyopathy
Evidence codes: EXP inferred from experiment; IAGP association of genotype and phenotype; ISS sequence or structural similarity

Genes annotated directly (3):
- LMNA (lamin A/C): IAGP from ClinVar PMID:25741868
- TNNT2 (troponin T2, cardiac type): EXP from CTD; IAGP from ClinVar; IAGP from OMIM; 39 more
- TSC2 (TSC complex subunit 2): IAGP from ClinVar PMID:25741868
